Organism: Homo sapiens
Source: DISEASES (Jensen lab), knowledge channel; confidence from 1 to 5

Genes annotated directly (2):
- LCT (lactase): confidence 5, MedlinePlus
- MCM6 (minichromosome maintenance complex component 6): confidence 5, MedlinePlus

Term: ICD10:E73
